Organism: Homo sapiens
Source: Harmonizome dataset PFOCR Pathway Figure Associations 2023
Set type: pathway

Genes (8):
CD14 IL27 IRF3 IRF9 MMP9 MYD88 STAT2 TLR4

Gene list: PMC3095763__F1
Toll-like receptor Signaling in Neural Plasticity and Disease (Pathway Figure Optical Character Recognition, )
Study: PMC3095763
Link: https://pfocr.wikipathways.org/figures/PMC3095763__F1.html
